Organism: Rattus norvegicus
Source: Gene Ontology annotations
Aspect: biological process
Evidence codes: IBA biological aspect of ancestor; IEA electronic annotation; ISO sequence orthology; ISS sequence or structural similarity

Genes annotated directly (6):
- Irf3 (interferon regulatory factor 3): acts upstream of or within, ISO
- Irf7 (interferon regulatory factor 7): acts upstream of or within, ISO
- Lsm14a (LSM14A mRNA processing body assembly factor): acts upstream of or within, ISO
- Rnf185 (ring finger protein 185): involved in, ISS; IEA; ISO
- Trim56 (tripartite motif containing 56): involved in, IBA; IEA; ISO
- Zbp1 (Z-DNA binding protein 1): acts upstream of or within, ISO | involved in, IEA; IBA

Genes annotated directly: involved in, IEA; ISO (8):
- Ikbke (inhibitor of nuclear factor kappa B kinase subunit epsilon)
- Trim6 (tripartite motif containing 6)
- Ube2k (ubiquitin-conjugating enzyme E2K)
- Usp29 (ubiquitin specific peptidase 29)
- Tbk1 (TANK-binding kinase 1)
- Fadd (Fas associated via death domain)
- Sting1 (stimulator of interferon response cGAMP interactor 1)
- Rbm47 (RNA binding motif protein 47)

Genes annotated directly: involved in, ISO (7):
- Rnf220 (ring finger protein 220)
- Usp27x (ubiquitin specific peptidase 27, X-linked)
- Wnt5a (Wnt family member 5A)
- Mavs (mitochondrial antiviral signaling protein)
- Trim41 (tripartite motif-containing 41)
- Nlrc5 (NLR family, CARD domain containing 5)
- Mmp12 (matrix metallopeptidase 12)

GO term: positive regulation of type I interferon-mediated signaling pathway
Any process that increases the rate, frequency or extent of a type I interferon-mediated signaling pathway.
Identifier: GO:0060340
Synonyms: positive regulation of type I interferon-mediated signalling pathway
Parent terms: is a positive regulation of cytokine-mediated signaling pathway; is a positive regulation of innate immune response; is a regulation of type I interferon-mediated signaling pathway
Regulates: positively regulates type I interferon-mediated signaling pathway
